3',5'-cGMP-inhibited cyclic-nucleotide phosphodiesterase activity
Mus musculus, Gene Ontology annotations

Catalysis of the reaction: nucleoside 3',5'-cyclic phosphate + H2O = nucleoside 5'-phosphate; catalytic activity is decreased in the presence of cGMP.

Identifier: GO:0004119
Parent terms: is a 3',5'-cyclic-nucleotide phosphodiesterase activity
Aspect: molecular function
Evidence codes: IEA electronic annotation; ISO sequence orthology

Genes annotated directly (1):
- Pde3a (phosphodiesterase 3A, cGMP inhibited): enables, IEA; ISO
